# ZNF317 human tf ARCHS4 coexpression

Organism: Homo sapiens
Source: Enrichr library ARCHS4 TFs Coexp
Set type: genes whose expression correlates most with the named gene across public RNA-seq samples
Resource: http://amp.pharm.mssm.edu/archs4

Genes (299):
ABC13-47656900H15.1, ABCE1, AC009950.1, AC016691.2, AC067940.1, AC092570.3, AC092651.1, AC125232.1, AC133965.1, ACTG1P20, ADPGK, AEN, AGAP6, AGGF1P8, AL132640.1, ALG13, AMMECR1, ANKRD33B, AP000357.4, AP000797.2, AP1B1P1, AP5Z1, ARMC10P1, ARMC8, ARPC2,
ASPHD2, ASXL2, ATF7IP2, ATR, BATF, BRD2, BRPF1, BTK, C3orf38, CACNA2D4, CASP8, CBLL1, CCNC, CCND2, CCND2P1, CD48, CD53, CDCA7, CEP85L, CH507-9B2.1, CHERP, CHORDC2P, CIITA, CLEC2B, CLEC9A,
CLK1, CLK4, CMPK2, CNOT8, COL11A1, COX15, CRTAM, CTC-559E9.13, CTC-559E9.6, CTC-575D19.1, CTD-2062A1.2, CTD-2339M3.1, CTD-2518G19.1, CXCL13, CYRIB, DAMA-236L13.19, DAZAP2, DCAF4, DCLRE1B, DCP1A, DDX11, DDX12P, DDX3X, DENND5A, DIAPH1,
DOCK11, DOCK2, DOCK8, DOK3, DPP8, DTX3L, DUSP22, EGR2, EIF4ENIF1, ELF1, ELOA, ETF1, EVI2B, EWSR1, FBXL3, FCHSD2, FMNL1, FNBP4, GAPDHP20, GAPDHP32, GGA2, GPRASP2, GRB2, HACL1, HCLS1,
HLA-DMA, HLA-DMB, HLA-DPB1, HLA-DRA, HLA-DRB5, HLA-DRB6, HMGB1P17, HNRNPA1P11, HNRNPA1P28, HNRNPA1P46, HNRNPA1P56, HNRNPA1P58, HNRNPA1P65, HNRNPA1P70, HNRNPC, HPS4, HSPA8, HSPA8P16, IFNG, IL19, INPP5D, IPO7P1, IPPK, IRF5, ITGA4,
JAK1, JAK3, JMJD6, KCNAB2, KCNMB3, KCTD18, KDM2A, KIR2DS2, KMT2E, LAPTM5, LCP1, LILRA4, LTK, LY75, MAP3K14, MAP3K8, MCM2, MED1, MED12L, MICOS10P3, MINDY3, MOB1A, MORF4, MRPS6P2, MTA2,
MYO1G, MYO9B, NBPF12, NCBP3, NCKAP1L, NDE1, NFKB2, NFRKB, NIPAL2, NOP14, NOP2, NPM1P50, NRROS, NUP153, NUP205, NUP210, OR8S1, OSGEP, PDS5A, PHF21A, PHF8, PIM2, PLAGL2, PMPCA, PNRC2,
POLE3, POLG, POM121, PPP1R16B, PPP6R1, PPTC7, PRMT2IP, PSMD12P1, PSMF1, PTPN2, PTPN6, RAPGEF1, RASSF5, RAVER1, RBM23, RBM33, RBM39, RCOR1, RELT, RHOT1P3, RIC1, RIMKLBP1, RNF146, RNF31, RNGTT,
RP1-303A1.1, RP11-374M1.9, RP11-381E24.1, RP11-382A20.1, RP11-397P13.7, RP11-420K14.6, RP11-432B6.1, RP11-438L7.3, RP11-439L8.2, RP11-458D21.5, RP11-461G12.2, RP11-465B22.3, RP11-496H1.1, RP11-556O9.3, RP11-571F15.2, RP11-608O8.2, RP11-781E19.1, RP11-941H19.2, RP13-104F24.3, RP3-340H11.2, RP4-576H24.4, RPL21P111, RPL21P65, RPL3, RPL6P29,
RPL7P25, RPL7P27, RPS3AP50, RPS4XP14, RPS6KA1, RUNX3, S100A11P2, SART1, SART3, SBDSP1, SCGB2B2, SDCBPP3, SDE2, SEC24C, SEC31B, SEPTIN6, SETD1A, SF3B1, SIK3, SIN3A, SKIC3, SLC38A1, SLC71A2, SLC7A6, SMCR8,
SMG1P2, SMPD4, SNX20, SP2, SPN, SRPRA, SRRT, SRSF2, STAM2, STK4, SUMO4, TENT4A, TIGIT, TMC6, TNFAIP8, TNFRSF9, TOR1AIP1, TPRG1L, TRAPPC10, TRBV5-4, TRBV5-5, TYK2, UBA52P8, UBC, UNC119,
USB1, USF1P1, USP36, VDR, WASHC2C, WBP11, WWP2, XCL1, XCL2, XRCC6, YJU2, YWHAZP7, ZBED2, ZNF101, ZNF142, ZNF207, ZNF468, ZNF487, ZNF589, ZNF598, ZNF625-ZNF20, ZNF75D, ZNF800, ZNF92
